Organism: Homo sapiens
Source: Human Phenotype Ontology gene annotations

Genes with this phenotype in their diseases (3):
- ANKH (ANKH inorganic pyrophosphate transport regulator): craniometaphyseal dysplasia, autosomal dominant (OMIM:123000)
- FLNB (filamin B): Atelosteogenesis type III (ORPHA:56305, occasional)
- GJA1 (gap junction protein alpha 1): craniometaphyseal dysplasia, autosomal recessive (OMIM:218400)

Phenotype: Club-shaped distal femur
An abnormal conformation of the femur that becomes gradually enlarged towards the distal end. This feature affects the distal femoral metaphysis and epiphysis.
Identifier: HP:0006384
Synonyms: Club-shaped distal femora; Club-shaped outermost end of thighbone
Parent terms: is a Abnormal femur morphology
